Phenotype: increased cell population proliferation in epidermis
Species: Xenopus laevis
Database: Xenbase phenotype annotations
Description: An increased occurrence of cell population proliferation in epidermis.
Identifier: XPO:0135083

Genes whose perturbation gives this phenotype (2):
- lif.L (LIF, interleukin 6 family cytokine L homeolog): mRNA injection PMID:30578761
- lif.S (LIF, interleukin 6 family cytokine S homeolog): mRNA injection PMID:30578761
